Organism: Mus musculus
Source: miEAA, miRTarBase mature

microRNAs (5):
mmu-miR-466l-5p, mmu-miR-5135, mmu-miR-466k, mmu-miR-466i-5p, mmu-miR-466d-5p

microRNA set: Ehd3
